# BLYMPHOCYTE

Organism: Homo sapiens
Source: Enrichr library ARCHS4 Tissues
Set type: genes most highly and specifically expressed in a cell line or tissue across uniformly processed public RNA-seq samples
Resource: http://amp.pharm.mssm.edu/archs4

Genes (2316):
CNR2, MZB1, IRF8, CMC4, SMAD3, PSMC3IP, RPL12P11, TMEM86B, FCHSD2, ZCCHC7, NLRC3, GPER1, ABCA12, ERVFRD-3, MEF2D, PUDP, ARHGAP19, SLC35F2, EID3, VN1R83P, TXLNG, NXPH4, SLFNL1, IGLV5-52, ZMYND19,
CBX4, CXCR3, PAX5, RPL23AP18, CHMP7, ZNF582, SRRM5, ATRIP, H4C16, H4C9, SAPCD2, FBXW8, SPRR2D, SPAG1, LRRC23, GUCA1B, GOLGA2P10, NAPSA, HLA-DOA, KRT18P5, DPRXP4, LRRC37A17P, GPR52, TUBA4A, NFKBID,
IGHJ2, GUSBP4, CALR4P, LRRK2, WNT10A, RPL21P40, ZNF132, TREX1, MICAL3, CCDC78, FBRS, IGHV3-71, KCNA6, CCR6, ERP27, AMZ1, BEND3P3, PLPP6, ZNF143, B3GALT4, MGME1, GOLM2P1, SOCS5P4, GM2A, ABHD17AP1,
UBE2E2, CYB561A3, DDTP1, IL17C, H4C13, IGHA2, IGKV2D-28, LRRC61, EBLN2, BNIP3P41, COL9A3, ZNF852, IGKV2D-24, PIK3CG, MUC16, ANP32AP1, IGKV2D-30, FCRLA, PRKCD, RPL7P42, RECQL5, PLEKHG7, PHB1P6, HLA-DRB2, TEC,
ZBED6, STARD5, OVGP1, CHIC1, ESPNP, SLC16A13, CD180, DTNBP1, RGPD2, STMN1P1, PRDM11, LMNB1, EMB, SELENOO, ST6GAL1, MYO1E, IL21R, CUL9, RELL2, H2BC14, KRT16P6, GMIP, REL, IGLV3-21, FBXL19,
TCF3, BACH2, IL4R, ARMC12, AANAT, CYTIP, IGHA1, MBNL3, STK17A, CD83, IGKV2-40, ASPHD2, PXDNL, CBX3P2, PIP4P1, ABI3, IGHV2-70, TTC31, CD19, ZNF142, BMF, PHB1P12, TBC1D27P, TUBA3D, ZBTB12BP,
ANKRD18EP, RPL7P11, ALOX12B, PIK3C2B, FAM167A, IGHV3-60, AIM2, KCTD17, IGKV2D-29, RIC1, ERCC6, CLCF1, NAA80, H3C13, CDKN2D, GGA3, NHLRC4, SH3GL1P3, MTMR8, RPL7AP10, SLC25A2, TMCO4, GRK6, GPATCH3, HOXA1,
STIMATE-MUSTN1, VAV2, PARP16, IGHV3OR16-8, TBC1D26, TREML2, SLC7A6, PHF19, HHEX, CEP55, VPREB3, CEACAM21, GNG8, ARMC7, BCL2A1, MAPK11, IGKV2-29, IGKJ4, GJA3, HNRNPCP1, ADAMTS7P4, MYBL1, TNFRSF13C, MARCHF3, ZNF416,
SLC10A7, DXO, RAD51B, IGKV1OR22-1, ELL2P1, MCIDAS, PDIA3P1, IGKV1-9, IGHG1, NUDT18, ZNF211, TRIM60P18, DHX37, TAS1R3, TK1, FTOP1, PDK3, CCDC88C, ACY3, ZNF709, SYNGR2, IGHV4-59, FBXO41, KRTAP29-1, PYGO2,
POU5F1P6, ZBED2, CEP128, EDEM1, KDM8, RHOBTB2, ANKRD34A, YES1P1, FANCB, NONOP2, IGLV5-45, MYBL2, CDCA2, ADM5, SRMS, ZFP41, PLEKHG1, ZNF821, IGKV1D-37, PLCH2, CDCA5, ZNF598, RPSAP16, RHOQP1, UNC119,
YTHDF1P1, LHPP, AXIN1, FAM76B, GTF2IP23, DNAJC19P5, IGLVI-63, CEP295NL, IGHV5-78, POC1A, HNRNPA1P70, TTC27, RRAS2, FGD2, CLUHP3, ZBTB32, CTBP2P4, MC1R, PARP14, ABCA11P, MAJIN, LIPE, CD69, RASGRP1, MTND1P11,
METTL21AP1, UBE2SP1, TCEA1P4, WDR88, IGLV7-46, H2BC9, NFKB1, TTC24, IKBKE, ZNF597, KDM4C, PNOC, RPL37P6, H2AC16, BCL2L11, CATSPERH, NUTM2HP, SACK1G, LCN10, ABHD17AP4, GH1, TMEM102, DCLRE1A, IGHV3-64, ZNF217,
PARS2, H2AC13, IGHV5-51, MYO7B, SLC15A3, IGHJ3P, PABPC1P7, NUP205, NUP62CL, BMP2K, STRN, NEDD8-MDP1, DCAF1, BHLHE41, LPCAT1, CD37, FAM81A, HEATR1, KRT18P7, IGKV2D-18, CLEC2D, CENPS, FCER2, ALKBH8, PCNX3,
TRMT61A, SMIM35, MSANTD2, GCNT2P1, IGHV1-67, ALG1L13P, CR2, MTCO3P39, CARMIL2, ABHD15, KCNH8, TRGV3, CCNE2, BTBD6P1, CD200R1, P2RY10, IGLV4-60, ZNF658B, SDHAP2, HNRNPCP7, RNF43, EFNA3, NCOA5, MGAT5, IGHG4,
SPRN, POLH, DDIAS, FAM91A3P, GEMIN4, CSPG4P10, ADO, CFAP184, CCNQ, FRG1KP, MTCO3P29, FANCG, SLC38A11, SETBP1, ADAM21, ADCK2, OSBPL7, ZNF670, IFNLR1, EIF2S2P3, KIAA0040, ATXN7L2, CEP192, TAB1, SLC25A47P1,
LIG1, CTDP1, TNFSF9, RGS14, E2F8, PTPRCAP, OSBPL11, SMG1P6, LAX1, LYG1, ZNF628, OTUD4P1, SHISA8, PA2G4P4, PLD2, ZNF41, ENDOU, CRIPTOP5, AGAP5, RPL23AP7, TATDN2P2, IGHV4-31, RBM14-RBM4, CEP85, KCNQ5,
MBD2, KRT8P34, URB2, NTAN1P2, RFC3, DCAF15, GLI1, IGHV1-18, SH2D3C, P2RX5, GALNT14, KBTBD11-OT1, BAK1, PTP4A1P3, SPOPL, ZNF318, SLC17A9, TMX2-CTNND1, LTK, IPPK, FOXO4, ST14, ZNF57, CDC42P5, CDK3,
MBD4, IGLC6, ZNF787, SIAH2, BORCS6, BNIP3P5, KIF24, CYP2U1, HSH2D, SETD1A, USP35, PKIG, ZNF547, ZFP62, FUT7, IGHVII-31-1, ANKRD61, LIPT2, IKZF2, DRC10, OR7E7P, DSTNP1, TLR6, ZXDA, NEK6,
WARS1P1, EIF1AXP2, RPS2P32, TMEM185B, CTSZ, EGR3, IGHG3, LILRB1, ARHGEF18, TFEB, PATL2, TMEM14EP, CHST10, ACSM1, IGHV3-65, IGLC1, RAD54L, GLYCTK, RUBCN, RTEL1, CRYBG2, IGLV6-57, INVS, DOCK2, ELL,
OR6L2P, CCDC106, RPL23AP64, CDC42BPG, GPR18, SH3GL1P2, CYP2R1, WDHD1, SNX18P13, H1-12P, NUTM2A, IGHV3-21, HIRA, PRDM15, WRAP53, RIBC1, LEAP2, DGKD, IL23A, NKRF, NCAPH, POC5, MSH5-SAPCD1, APOBEC3B, CD22,
PLEKHA8P1, RGS19, SAMD9, VN1R42P, SPTLC1P1, MS4A1, NMD3P1, ENDOD1, RPS23P9, TEPSIN, TNFRSF14, RBAK, E2F5, CEP72, ABHD17AP3, ZNF202, BTLA, ARHGEF19, RBPMS2P1, RGP1, IGLV2-8, PCDHGB3, HGH1, KLF16, ZNF740,
SPATA32, CCNE1, IGHV1-46, RASSF7, IGLV2-5, RHEBL1, IGHV7-81, RPL18P10, FCRL1, TLE6, RUMY4, TRAF3, ZNF236, PPM1M, RPL36AP15, ZNF17, RFTN1, IGLV3-27, MYBPC2, LSM14B, DOK7, UBE2V2P3, NBEAL2, ZFP91-CNTF, CD40,
L3MBTL3, HSF5, IGKV2OR2-2, CCNG2, ZBTB14, NKX6-3, STPG3, IGKV1-17, TATDN2, WDFY4, IGHV3OR16-13, RNF32, ZNF497, DCDC2B, CAPN14, IL9RP3, WDR5B, FAM53B, TMPPE, HLA-DQA1, SNX18P25, AMDHD2, SCX, TSSK3, NDE1,
ZC3H12A, FCGR2C, IGKV1-13, BRCC3P1, ZNF343, EGR2, IGKJ2, SUMO2P19, DMXL1, TMED6, NPIPB9, GNRH1, MKNK2, RRS1, MATN1, ADCK5, ZNF510, PMS2P5, SLC25A19, SIGLEC6, PINX1, IGHV3OR16-12, GNRHR, SLC5A10, MTCO1P30,
FUOM, INO80, IFT57, TTC7A, WAS, ARHGAP27, IGKV6D-21, KLHDC7B, C1orf74, RPL32P29, HNRNPA1P27, NDUFB4P6, APH1A, MDC1, SMAP2, ANXA2R, KRR1P1, CYBB, SMG1P7, SHCBP1, SLC6A16, TCIRG1, CD48, THEM5, IGHV1OR15-4,
ENTR1, CCDC183, KDF1, USP12, ZNF678, ANKAR, STS, CAPN3, HRK, HELQ, ZNF335, MEIG1, ZNF831, NEMP2, IFFO2, ARHGAP25, METTL4, IGKV1-5, ANKHD1-EIF4EBP3, EHD3, IGKJ1, EDDM3CP, LFNG, SLC45A3, PRPF19,
ZNF837, BCOR, PGAM1P7, PTK2B, RAB4B-EGLN2, TCF20, ZNF407, CICP14, TP53TG5, FAM107B, TCEA1P2, PRDM10, NUTM2B, STIM2, RCCD1, VPREB1, CIITA, GLYATL1B, ZBTB22, STEAP1B, ZBTB7B, B4GALT7, DNAJB2, PHRF1, ZPBP2,
ZNF92, EVPLL, ATP6V1E2, CBLN3, CEP170P1, C1QL3, SPATA24, TEKT4P2, BLOC1S5-TXNDC5, IGKV2-30, GMEB2, POU2F2, UCP3, ZW10, HLA-DMA, AMER1, PCED1B, PFDN6, HCG4P7, IGKV1D-17, EBI3, IGHV6-1, NFKBIL1, NLRP4, MAP2K4P1,
NEURL4, PTGS1, RPS3AP2, IGKV1-39, NAT1, FAM24B, TAS2R31, IGHV3-29, BANF1P4, CLCN4, MICB, SMARCB1, IGKV3D-20, SYVN1, NLRC5, ZNF182, H2AC14, MRPS18AP1, TTLL13, VCPKMT, LARS2, NOC3L, ABHD17AP5, IGHV3-66, HLA-DPA1,
TMED7-TICAM2, STIMATE, RPIA, CPNE5, HLA-DQB1, MCCD1P2, IGHVIII-2-1, HSPA8P15, ZNF484, PPP1R16B, ZXDC, H2BC13, PMS2P3, CDK2AP2P2, ZNF76, CD80, HPS6, EEIG1, MAP3K14, ADPRH, SOD1P1, FAM30C, ZNF304, ZNF691, RAET1K,
RBBP8P1, VDAC1P11, ZNF890P, DENND4B, PROB1, EEFSEC, IGKV2D-40, LRP5L, TAS2R19, SEPTIN1, H3C15, ZNF256, RAPGEF5, ITPKB, ZNF443, FANCM, IGLV2-11, MCM5, PPP6R1, FAM86HP, BTN2A2, FAM78A, SP140, LTB4R2, KREMEN2,
IGHV3-48, RHBDD1, HMGN2P6, SPDYE15, GDPD3, ITGB7, SNAP23P1, RFX5, IGHV1-17, TRIM61, PLET1, GAPT, SH3BP5L, GZF1, CENPP, IGHV3-6, ANKRD26P3, DNASE1L1, MTND4P15, GAPDHP42, IGKV1D-39, INPPL1, DDX12P, CCDC141, ZNF671,
RELB, ZNF592, SBF1, CRIP3, IL12A, TUBA4B, EME1, HMGA1P2, IGHV3-73, ASTE1, IRF5, ATP11B, CD1D, ZNF473, TMC3, MTND2P5, ETS1, TAS2R15P, TGFBR2, STX5, DHX58, EHBP1L1, NT5C1B, H4C14, HNRNPA1P16,
IGKV5-2, TXLNB, ZNF815P, PIGCP1, IGHV1-45, TLR1, FANCE, ARHGAP30, SIK1, SMG8, ZNF800, PDCD2L, SENP3, RBM38, LYPD6B, INTS9, ZCCHC18, ABHD16B, MARS2, IGKJ5, ADGRF3, RAD18, MED28P3, DNAH8, FGR,
TRAPPC10, IPMK, IGKV4-1, GPR135, ACTG1P14, CBX8, SOWAHD, HLA-DRB3, GALNT3, KBTBD8, PDE7A, MRM1, TRIM39, TBC1D22B, CPLANE2, YY2, TESK1, JAZF1, HHIPL2, CIP2A, H3C7, SIT1, ALOX5AP, PFN1P4, DUSP22,
PPP1R8, CXCR4, CTAGE7P, TOE1, IGLV8-61, TMEM234, TENT5C, TYW2, IGKV3-11, FAM43A, H2BC11, SNX25, MTND5P28, SCN4A, H4C8, RPL12P47, KRT19P2, CHAD, PTPN6, ENAM, PRKD2, CENPUP2, RHBDF2, TBXT, RPS3P2,
MSTO2P, MAD1L1, MALT1, CD86, TTC13, ZNF805, CDPF1, H4C10P, NOD1, TBC1D9, RPL12P25, ACP5, SPDYE17, CDKN2A, SNX8, IGLV1-41, TPT1P10, ZNF777, SNX22, INCENP, CDCA7L, CAP2P1, IGKV3-7, LDHAL6B, IGHV3-20,
CYCSP10, TAS2R46, TAF9BP1, PRAMENP, MFSD1P1, PCYOX1L, PLD4, ST3GAL1P1, TMX2P1, FOXO3B, HNRNPA3P5, SIRT6, TSPAN33, IGHV3-35, ATXN1L, FAM3C2P, SGSM3, IGHV4-34, TRAF4, TAF5L, PWP2, KLF2, STK24P1, KLK1, NPIPB11,
KLC2, CENPQ, RAB5CP2, POLR1E, H3C10, CDCA8, CYCSP39, PTPN1, PHB1P5, UBQLN4, NBPF8, CCDC71, ALKBH1, CTAGE8, SLAMF6, FAM186B, ARHGAP45, IKZF3, RPS29P22, SOCS1, HMGN2P35, IGHV3-53, MED26, TIGD7, ZFYVE19,
ZHX2, CORO1A, ZBTB48, CLDN20, MEF2B, CD1C, RPL34P17, COL4A4, BLM, TBC1D3L, IGKV1D-16, UNC93B1, AK8, NDST2, TPT1P5, RPS17P5, UTP3, TSSK5P, VNN2, ZNF319, EEF1A1P32, HMGN2P5, DENND11, NOP9, ACRBP,
ARL14EPL, RPS7P7, ZNF138, IGHV1-69-2, IGHV3-13, TREX2, TSGA10, CENPM, ZKSCAN4, SUSD3, IGHV1-3, IGLVI-56, MTCO1P1, IGLC2, LMNTD2, DBIL5P, SLC25A15, ZBTB5, DNMT3L, ARHGEF35, IGKV1D-43, DLK2, PHC1P1, RBM12B, TRIM62,
IGHGP, TNNI2, ZXDB, KRT8P33, CHAC2, ZDHHC23, PTBP1P, IGHV1-2, SEC14L1P1, ESPNL, ALOX5, IGHJ4, YDJC, TELO2, HMGA1P1, KRT8P39, MEN1, SH2B2, RFESD, CUZD1, CD52, HLA-DRB7, DHX38, IGHV1OR16-1, TIGD3,
KLHL17, TNRC18P1, IGHV2-26, EIF3EP1, PIK3CD, TMEM79, SPDYE6, AVEN, TRMT10A, CD79A, KIFC1, IGHV4-28, FIZ1, WDR24, GAGE1, UVRAG, CCDC187, KLK4, MANEAL, H2BC4, ZSCAN9, HIVEP2, TMEM131L, GVINP1, ATXN7L3,
FDX1P1, DUX4L27, PARP10, LIN37, OR52N4, ALX3, IGLJ3, ERCC6L, TMEM131, IGLV3-12, KLHL11, ENPP7, MARF1, NPAP1P4, IGLV2-28, SENP1, EIF2AK3, IGKV1D-27, BHLHA15, NUTM2E, PRRG2, EFCAB13, IGKV3OR2-268, ZC3H12D, ARHGEF34P,
LARGE2, NAP1L4P1, H2BC17, CDKN2C, OAS2, BTK, RB1, IQCB1, SMG1P3, ARL2-SNX15, CD27, INO80B-WBP1, SPRR2A, RPS6KA1, PRADC1P1, KRT17P3, HLA-DPA2, NCR3, SNX18P1Y, DUSP2, RPSAP41, ZNF572, MRPL37P1, IGLL3P, SHMT2,
ZNF775, CHI3L2, PLEKHF2, PROX2, PEX5, RPL31P3, TAF15, IGHV3-23, COBLL1, GRK2, ANKRD26P4, UBE2FP3, SNAPC4, P2RY12, JRKL, PAICSP1, ZNF700, UBE2SP2, ANO9, TCL1B, COL9A2, TIGD2, ZNF565, IGKV1D-33, ZNF398,
PBX2, MAP4K1, SLC2A3P1, DUSP8P5, PRR7, ZNF736, SDAD1P1, TEX22, H2AC21, YY1P1, IGLV2-34, TTC21A, DUX4L50, GRAMD1C, CABLES2, TTC12, CMTR1, PLCG2, TAGAP, IGLV7-43, CERS4, UBALD2, HNRNPA3P15, VAMP1, B3GLCT,
XPO6P1, ZNF107, MGAT3, MSL3B, LRCH1, DNHD1, IGHV3-30, TAS2R20, ZNF441, PTPDC1, GAPDHP47, BAHD1, IL6, ST6GALNAC4, ZNF587P1, BCL2L12, KRT18P31, TBC1D10C, NUF2, IGKV1OR2-6, ANGPTL6, BNIP3P18, RPS12P26, ZNF30, SART1,
PLK4, RPS4XP16, NUTM2D, IL7, SIPA1, MAP3K8, ASB7, SMARCD2, MTFR2, OR2A7, LRRC18, DUTP2, LY75-CD302, TYRO3P, HYLS1, IGKV1D-13, TMEM117, PRDM4, EED, TRAIP, ZNF550, IGLV2-14, LAT2, FRAT1, ELK2AP,
ALOX12, FBXO10, CASZ1, ATP5MC2P3, SASH3, H3C8, GAPDHS, KRT8P12, POLA1, MMP11, PSMA8, H2BC5, TICAM1, APOBEC3F, IGHV3-74, STK11IP, FAM177B, PIK3AP1, CNR1, GOT2P3, KYNUP1, ASS1P2, TESK2, IGHV1-69, HMGN2P20,
KIF18A, ELK4, WASHC2FP, FNDC9, SLC35E1P1, CIR1P2, ACP4, ZBTB6, ZNF782, GGA2, CCDC97, DENND1C, ACMSD, LY9, RIMKLBP1, LONRF1, DQX1, COX6A1P2, PXK, MCTP2, SLC9B2, IGHV3-38, IGHV1-58, IGLV1-36, NDUFAF4P4,
GLE1, ST13P15, PPFIBP2, HLA-DRB5, WBP1LP2, CD70, TMEM243, DHX40P1, CRAMP1, EPSTI1, CLK2, IGKV2-24, NPM1P26, CIC, HLA-DRB9, BUB1B, ZNF239, ZNF275, DPEP2, BTN3A3, KDM1B, ISY1-RAB43, NCF1C, IGLVI-70, HLA-Z,
H2BC7, FAM229A, TRMO, MASP2, ZNF296, LPXN, NDUFA3P1, PAOX, ZFAT, ZNF408, BEND3P1, RELT, TAS2R42, RPL7P57, IRAG2, DYNC2I2, CDK14, AFG2B, RAB5CP1, SPDYE2, KDM6A, PPP1R9B, IGKV2OR22-4, BNIP3P11, PRPS1P2,
MBLAC2, ZBTB49, HLA-DRA, H2AC15, SPSB2, FNDC11, RPS6KA4, NUS1P1, NIN, SCRIB, RTTN, NDC1, HNRNPA1L2, IPO4, TERT, OR7E128P, ZNF75D, WNT6, RPL23AP97, RAVER1, REXO4, NBPF13P, F8A3, VILL, CNN2P9,
HNRNPA1P62, HMGA1P8, GSAP, BRWD3, SIGLEC5, LYSMD2, SLC26A1, NFATC2, ABCC2, KLRA1P, TMEM156, H2AC7, CBFA2T3, HDAC1, BTBD18, GPS2P1, MTND5P15, OVOL3, KIF15, ANKRD18DP, OR2L1P, ITSN2, PRR12, RXFP4, LRRFIP1P1,
HTR3A, KLHL29, STAG3, PDPK2P, RGS17P1, CDRT15, IGKV3-15, UGT2B17, ZNF45, EPC2, RIMBP3, HEPHL1, GYPE, FBXL14, NIPSNAP3B, SIPA1L3, CEP131, KRT18P63, DUS2, DHRS13, DEF6, RGS13, JCHAIN, RPUSD1, KHNYN,
GRAP, CCDC191, TMED8, IGKC, SETP17, RASAL3, MYOT, KCNC3, DENND2D, HLA-DOB, TAF4B, IGKV2-18, RSL24D1P11, ZNF485, CDCA4P1, RACGAP1, CD79B, CNNM3, VOPP1, MARCHF1, ZNF607, P2RY8, CLEC17A, CICP16, RPS15AP12,
PPP1R26P1, SLC37A1, FSCN2, DUTP6, HCG4P11, RPL4P6, PROCA1, RRN3P2, SCFD2, LTB, USF1, DOK3, CDCA4P4, POU2AF1, YBX1P8, ASS1P1, ANKRD33B, ASTL, NFKBIE, OR2T3, TRIB3, AEN, RPSAP1, IGHV1OR15-1, BANK1,
ASS1P12, RUNX3, TGM1, TMOD4, H2AC4, ORMDL3, OPRL1, IL4I1, IGKV7-3, N4BP3, ZNF860, AGRP, BLNK, IGHV4-4, MYO1C, STK16, SPATC1, RNF25, GRID2IP, ZNF285BP, RPL32P1, LRRIQ3, RECQL4, COL19A1, POP1,
BUB1, PDCL3P4, EXO1, FCGR2B, INTS6L, WDCP, KCTD7, CLLU1-AS1, TTK, PCNPP1, UTP14A, KCNH4, CNPPD1, CETP, SAXO6, PPP1R1AP1, OR7E126P, ARHGEF5, NPM1P25, GUSBP9, IL24, SETP9, PCDHGB2, BRPF1, DDX18P1,
BCL2, ARR3, IGLV2-23, HVCN1, RPSAP6, IGLC5, ITGB1BP2, CCDC7, ADAM19, ZBTB1, TRAF1, CPT1B, IFIH1, DOC2GP, DCLRE1B, PPM1J, IGHV3-11, BNIP3P9, IGKV1-6, PSMD10P1, TLE1P1, SOX30, EFCAB7, ZNF77, FCF1P2,
ADGRG5, ZNF391, PNPLA7, ESR1, DNMBP, FMNL3, SDHAP3, ZNF341, PARD6A, PARP12, RNF169, SPIB, IGKV1-16, IGHV3-7, HTRA2, RLN2, KLHL15, SEMA4A, FIGNL1, TAS2R63P, SH3BP1, PMAIP1, IGLC4, ZSCAN32, GNRHR2P1,
OTULIN, TRIM34, ELK1, OR52P1, POLD1, RBM15, BUD13, IGKV1D-35, ST20-MTHFS, CCDC22, PDSS1, IGKV1D-12, VN1R81P, FCRL4, MTMR1, IKBKGP1, UPK3BP1, TUBB8P1, TUT1, IGHV7-27, EEF1E1-BLOC1S5, CDC42P6, KCNJ1, FDPSP7, IGKV1-8,
TMEM81, RBBP4P2, TRAJ12, TCFL5, PPIAP3, TCL1A, GLYATL1P4, C1DP5, RNASE6, SETP21, ZFP69B, SMPD2, CBX7, TNFRSF18, GORAB, LINGO3, ZNF316, GPR55, IGLV3-25, NFKB2, SLC2A6, ARL13A, RPL23AP1, IGHM, ARPC4-TTLL3,
RIPOR1, ZNF267, GLI4, ANKMY1, ZNF705EP, IGLV2-18, POLR2CP1, IGHG2, GLYATL1P1, TRANK1, HMGN1P2, ALDH3B2, IGHV1-14, ADCY3, KLHL22, BTN1A1, IGLV1-50, ANP32D, NDOR1, PEBP1P3, PHB1P9, IGKV1-27, NIBAN3, CNNM4, CDK2,
TGM4, BORCS8-MEF2B, TAF6L, CFAP119, ZNF767P, ZNF81, CD1A, AURKAP1, GPR152, BFSP2, P2RY14, FBXL6, MTCO3P44, IZUMO4, SNRPGP14, SWAP70, FARS2, H2BC20P, PRR25, SEMA4B, CCDC134, RIMKLBP2, RAB30, TSNARE1, UBE2CP2,
MEF2C, SLC41A1, UFSP1, IGHV3-33, IGHV2-5, AFF3, H2BC12, KYNUP3, NUAK2, DIPK1A, POGLUT2P1, PDCL3P5, STOX1, ZNF34, RPS16P5, PMS2P10, SPRTN, RASSF3, NUTM2G, IGHJ3, IGKV1-33, IGLV1-44, H2AC10P, POC1B-GALNT4, SEMA7A,
KCNN4, TTLL11, PPTC7, LMAN1L, SERTAD2, IGLV3-9, NANOGP5, ATG4A, ARHGAP24, DERL3, IGHV3-72, HLA-DPB2, LCN8, RFXAP, ZNF581, LY75, XKR6, PARP1P1, RPL31P11, HCG4P3, TDRD7, MTND5P5, GPR174, ATP6V1G3, MOB3C,
IGHV4-39, IER5, TNIP2, TFAP2E, CXCR5, DPH2, FCHSD1, OR7E38P, FCRL5, TUBG1P, EBF1, CKS1BP3, TRIM26, TSSK6, PASK, IGLC7, ZNF137P, IGKV3D-11, ZBTB2, H2BC12L, EIF4BP7, IGLV4-69, IGLV3-22, IGKV1D-8, STAC3,
CHTF18, CARD11, MRPS31P4, REM2, ELF1, PPP4R1L, RAD51AP1, UPF3AP3, ZNF33BP1, HIP1R, CHAF1A, ZBTB24, TIMM9P1, PHACTR2P1, PLCXD2, TMC6, MPZ, NPM1P37, KLHL14, RAD1P2, IGLV1-62, H2BC10, IGHV3OR16-15, IGLV4-3, IGKV1-12,
ACER2, FBXW4P1, ADRB2, NPHP4, ZMYND19P1, ZBTB39, FCRL2, CNTF, EIF4BP6, KMO, TDRKH, IGKV1OR2-108, NUP210, EAF2, TMEM62, ZBTB26, COCH, IFITM4P, KRTAP4-12, H2BC19P, IGLV5-48, INSYN2B, BTG2, TAS2R5, TAF1A,
CNTRL, ISL2, RMC1, H2BC18, TEX21P, IGHV3-41, DENND3, REXO1, IL9R, CYTH1, ADAM8, RPL12P15, ABCA7, GABRR2, NELFB, HLA-DQA2, PAIP1P1, HASPIN, TPMTP2, RPS17P13, TBC1D29P, IGHJ6, PVRIG, MOGS, BLK,
TP73, ZMIZ2, RUMY3, PRDM2, IGLV1-47, STRBP, ZCCHC2, CD72, TAS2R50, GRK6P1, ADORA2A, PRCD, RABEP2, GNGT2, IGHV3-63, SLC23A1, SNX19P2, MTHFSD, RPS4XP14, LENEP, RANBP10, GPSM3, DNAH1, IGHV3-62, SACK1D,
LSM12P1, KRTAP16-1, IGLV5-37, IGHV3-52, IL16, RRP9, IGHV3OR16-9, ELL3, KTI12, RPS11, CDK5R1, ASB14, OR2C1, IGHJ5, RNF103-CHMP3, CLASRP, ATOSA, OSTCP1, ZCWPW1, ZNF229, TICAM2, IRF7, SEL1L3, ELOCP19, PFN4,
RAPGEF1, HMMR, GCSAM, NEMP1, CRYZP1, TCP11L2, ELF4, ORC1, DCPS, OSBPL10, LEKR1, GTF2H4, DTX2P1, ZNF222, TIMELESS, BEND5, NKAPP1, RNF224, TAPBPL, CNFN, FCF1P1, TAF5, HNRNPA1P76, CHRNA10, IGHV3-43,
ZSCAN16, PEX12, BIRC3, EVI2B, RAB35, PALB2, TPM3P6, ADAM28, SETP5, IGLV10-54, CDRT15P1, TMPRSS13, GTSF1L, CEP120, DND1P1, ZBTB12, GTF2IP9, DEXI, ZNF653, IGHV1-24, YRDCP2, LPAR5, BEND4, FANCA, IGKV6-21,
ZNF586, TNFRSF13B, LIG4, H3C14, MAP3K1, KLHL2P1, CRTC2, MCTS2, IGHEP2, DTNB, DPF3, DDX11, BORA, FAM53A, MEPCE, CXXC1, PARP3, PABPC1L, ASXL1, H4C2, HMGN2P3, FBF1, IFT70B, PTPN2P1, CSK,
GHRL, ZSCAN12P1, ZNF324B, LRRC37A15P, ZNF155, DTX1, IGKV3D-15, MRGBP, TSSK4, CCDC61, KBTBD4, RPL34P22, CCR9, TRAF5, ZNF174, KRT8P46, IGLV3-16, FAM86JP, IGLV9-49, NCF1, IGLC3, IGKV1-37, IGKV3D-7, PIKFYVE, FCRLB,
COL4A3, ILDR1, RPS24P17, NACC1, CHST15, TAS2R3, CBX1P4, PRKCE, IGKV2D-26, POLRMTP1, C1QTNF3-AMACR, FCMR, POLG, MTND4P9, CTBP2P6, CCDC102A, SGPP1, ACTG1P3, ZNF184, TBC1D25, ACTL10, INO80E, H3C12, ACTG1P22, ZNF324,
HLA-DRB6, ELMO3, PIK3CA, LILRA4, TNK1, IGHV1OR15-9, GCNT7, CIAO2AP2, IGLJ2, OR13A1, SLC10A3, AKAP3, SKIC2, SNX18P12, PPP3CC, MICOS10P3, USPL1, SLCO4A1, TLR7, XKRX, FCHO1, YJU2, SGO1, HAGHL, LRRC46,
FCRL3, PPP1R35, IGKV2-28, GPR75, U2AF2, KCNIP2, SNED1, MSMP, GRAPL, CTU1, CCL17, PHF8, TTC9, ZNF35, ATP2A3, NRM, RXRB, GPR160, IGHV7-34-1, RAB11FIP1P1, ZNF446, ALG10, MCM2, JADE2, SUV39H1,
RPL9P29, ZRSR2P1, SASS6, METTL18, ZNF513, ACTR5, ANKRD52, SUMO2P17, RHOH, TYW1B, ZNF287, INO80B, IGLV3-10, CLP1, ZNF79, MS4A14, TBX21, H4C1, IGHV3-22, ZSWIM3, SPRR3, ARRDC2, NUBP1, GEN1, PLEKHA2,
NT5E, BCL7A, SMYD2, OLFM5P, NPAS1, RUMY2, PCNPP5, ARL11, ZNF865, JADE3, SLC29A2, PFN1P2, SPAG5, LY86, SNX29P1, NFATC1, RASSF5, RPL18AP7, FAM111B, WNT16, PALM2AKAP2, DNAJC27, RGS1, XBP1P1, ZNF608,
IKZF1, GPR183, MBLAC1, NAGS, PLGLB1, LTA, ATAD3A, RUMY1, ANTXRLP1, IL10RA, ZNF727, ZNRF2, NBPF11, IGLJ1, PMS2P9, DCST2, LSR, ASF1B, VN1R80P, SLC34A3, DNM1P47, OR2A1, ZNF646, ISG20, SLAMF1,
RPL9P33, IGHVIII-38-1, INTS5, RPL7AP60, ZSCAN20, PFN1P8, TMPOP2, CCR7, SERPINB8, HNRNPA1P49, OXSM, FMO4, SMG1P2, IGKJ3, FTH1P24, NETO1, IQSEC1, ESR2, ZBTB9, HORMAD1, CCDC17, FKBPL, SETP20, SYK, RASGRP2,
PLEKHA3P1, PATL1, SMKR1, CARNS1, SLC25A1P5, SMYD5, CLPB, SERPINA9, ZFP69, IGLV3-19, OACYLP, TAF4, TIFA, IGLV3-1, SLC9A8, VSIG10L, PSPC1P2, PKHD1L1, RMDN2, SMCR8, RPS23P6, ZNF165, RIPK3, PTPN22, TP63,
SLC16A11, MYPOP, ZNF784, HCG22, SH3TC1, DEPDC5, ITPR3, HLA-DQB2, OTUD1, NRBF2P5, SEC13P1, SLC25A52, TCF19, CTRL, CCNL2P1, H4C11, HSD17B1P1, CTSH, WDR53, FGD3, DHX16, KRABD3, SYNGR3, WDR81, IGLV1-51,
IGHD, TNF, LHX4, TPM3P8, MEX3C, DAPP1, TNFRSF17, NIPAL4, IMMP1LP2, HNRNPA3P9, PFN1P6, RALGPS2, POLM, HMGB3P4, IGKV3-20, HLA-DMB, MCOLN2, RPL12P9, TTC41P, SLC16A6P1, LRRC37A4P, EFNA4, NXT2, ARRDC5, TAL2,
ETF1P1, TBX19, RMI2, IGHV3-49, TRADD, IGKV2-26, TP53I11, IGHE, PI4K2B, GPR132, NRL, RTN4IP1, POLR3DP1, ICOSLG, H2AC8, TOP3B, SPATA2, PDLIM1, GLYATL1, HEXIM2, AGER, MPEG1, CLECL1, FAM86C1P, NR2C2AP,
ZNF48, IGHV3-47, INKA1, CCDC154, IGLV1-40, ITPRIP, TNFRSF10A, HOXC4, PKDREJ, ZBED10P, INTS15, DYNLT2, EMBP1, NCF1B, PHKA1P1, WARS2, CRIP1, FAM231D, STAP1, ZNF80, ZNF367, YBEY, IGHV4-61, OR1X5P, ABCB4,
IGHV1OR15-2, CUBNP2, FOXO1, ZKSCAN8P1, BTN2A3P, AK4P3, QSOX2, ZBTB40, TOPBP1, KRT18P57, NSFP1, FOXN1, IGHV3-19, NAPSB, APOL3, IL1A, TAS2R14, MASTL, IGHV3-15, SYBU, THAP12P7, LIPJ, ITPR1, ZNF749, ZNF699,
MTCO1P31, SAMD10, SLC38A1, ARAP2, DGKQ, ASH2LP1, ATP2A1, LIN9, PM20D1, MED12, EIF4BP5, GSX2, JMJD7, ZNF792, OR52U1P, NUDT13, CCNB3, SNX29P2, DDX31, TLR9, ELOCP28, POPDC2, IGHV4-55, APOM, PPP1R3D,
GDF7, TLR10, OR56B1, WDR4, LDHAL6FP, KDM4D, BIK, HNRNPA1P26, SMURF2P1, KLK3, PABPC1P1, GNMT, STK26, IGLL5, BTNL2, WDR46
